Therapeutic Target Database, successful target

Drugs by highest clinical status
Approved: Carbetocin (agonist); Oxytocin (modulator); Desmopressin (agonist)
Phase 4: ATOSIBAN (inhibitor)
Phase 3: Retosiban (modulator)
Phase 2: Barusiban (antagonist); FE-202767 (agonist); GSK-557296 (antagonist); SSR149415 (inhibitor)
Patented: Triazole derivative 7 (antagonist); Triazole derivative 5 (antagonist); Pyrrolidine derivative 10 (antagonist); Pyrrolidine derivative 11 (antagonist); Triazole derivative 6 (antagonist); Pyrrolidine derivative 9 (antagonist); Pyrrolidine derivative 12 (antagonist); Triazole derivative 4 (antagonist); Pyrrolidine derivative 13 (antagonist); PMID28906174-Compound-figure1g (antagonist)
Discontinued in Phase 1: TT-235 (antagonist); L-368899 (antagonist); PF-3274167 (inhibitor)
Terminated: AS-602305 (antagonist); L-371257 (inhibitor)
Investigative: PF-271836 (antagonist); [Mpa1, D-Tyr(Et)2, Pip7]OT (inhibitor); L-366,948 (antagonist); L-365,209 (antagonist); [Mpa1, D-Tyr(Et)2, Gly(But)3, Gly(But)7]OT (inhibitor); [Mpa1, D-Tyr(Et)2, D-Tic7]OT (inhibitor); L-367,773 (antagonist); [Mpa1, D-Tyr(Et)2, Gly(But)7]OT (inhibitor); [Mpa1, L-Tic7]OT (inhibitor); [Pip7]OT (inhibitor); L-366,682 (antagonist); [Mpa1, D-Tyr(Et)2, D-Tic7, D-Tic9]OT (inhibitor); L-366,509 (antagonist); [Gly(But)7]OT (inhibitor); [Mpa1, D-Tyr(Et)2, Aib7]OT (inhibitor); [Mpa1, D-Tyr(Et)2, L-Tic7]OT (inhibitor); [Mpa1, D-Tic7]OT (inhibitor); PMID16250654C37 (antagonist); [Aib7]OT (inhibitor); [Mpa1, D-Tyr(Et)2, Aib7, D-Tic9]OT (inhibitor); [L-Tic7]OT (inhibitor); [35S]-non-peptide OT antagonist (antagonist); [D-Tic7]OT (inhibitor); [Mpa1, D-Tic2, Aib7]OT (inhibitor); [Mpa1, D-Tyr(Et)2, D-Tic7, Aib9]OT (inhibitor); L023103 (antagonist); DesGly-NH2,d(CH2)5[D-Tyr2,Thr4,Orn8(5/6C-Flu)]VT (inhibitor); LS-192629 (antagonist); [HO1][Orn8(5/6C-Rhm)]VT (inhibitor); [Thr4,Gly7]OT (agonist); [Lys8(Alexa 546) ]PVA (inhibitor); SSR126768A (antagonist); D(CH2)5[Tyr(Me)2,Thr4,Orn8(5/6C-Flu),Tyr-NH29]VT (inhibitor); 1'-tosylspiro[indene-1,4'-piperidine] (inhibitor); D[Orn8(5/6C-Flu)]VT (inhibitor); D(CH2)5[Tyr(Me)2,Thr4,Orn8,Tyr9-NH2]VT (inhibitor); D[Thr4,Lys8(5/6C-Flu)]VT (inhibitor); [HO1][Orn8(5/6C-Flu)]VT (inhibitor); D[Thr4,Orn8(5/6C-Flu)]VT (inhibitor); [HO1][Lys8(5/6C-Flu)]VT (inhibitor); [Lys8(Alexa 488) ]PVA (inhibitor); D[Lys8(5/6-Flu)]VT (inhibitor); [HO1][Thr4,Orn8(5/6C-Flu)]VT (inhibitor); L-372662 (inhibitor); [Phe3]OT (agonist); [HO1][Thr4,Lys8(5/6C-Flu)]VT (inhibitor); ARGENINE VASOPRESSIN (inhibitor); D[Arg4,Orn8]VP (inhibitor); D[Leu4,Lys8]VP (inhibitor); D[Arg4,Lys8]VP (inhibitor); D[Cha4,Lys8]VP (inhibitor); D[Cha4,Orn8]VP (inhibitor); D[Leu4,Dab8]VP (inhibitor); D[Cha4]AVP (inhibitor); D[Cha4,Dap8]VP (inhibitor); D[Leu4]AVP (inhibitor); D[Cha4,Dab8]VP (inhibitor); d(CH2)5[Tyr(Me)2]AVP (antagonist); D[Leu4,Dap8]VP (inhibitor); D[Orn4,Lys8]VP (inhibitor)
Investigative: D[Arg4]AVP (inhibitor); D[Arg4,Dab8]VP (inhibitor); D[Leu4,Orn8]VP (inhibitor); D[Val4]AVP (inhibitor); D[Orn4,Orn8]VP (inhibitor); D[Orn4]AVP (inhibitor)

Function: The activity of this receptor is mediated by G proteins which activate a phosphatidylinositol-calcium second messenger system. Receptor for oxytocin.
Class: GPCR rhodopsin
Synonyms: OT-R
Gene: OXTR
Target: Oxytocin receptor (OTR)
